Organism: Homo sapiens
Source: Enrichr library ProteomicsDB 2020
Set type: proteins with high abundance in a cell line or tissue by mass spectrometry
Resource: https://www.proteomicsdb.org/

Genes (296):
LATS1 ADAT1 SREBF2 ACTN4 EI24 KRT9 IDE ETFB UBE2G2 GTF2IRD1 IPO7 KHSRP UBE2M ATP2A2 KRT2 ACP1 KCTD14 PLXNA2 RAB20 HGFAC SENP6 CSPP1 SLC25A11 FUCA2 IPO5
FBXO11 KRT8 TIMM17A CTNNAL1 GSTM3 ALS2 CMTM7 CCT6A PSPC1 P4HB HNRNPK STMN2 BCAM REST AHNAK GLB1L2 ANXA11 CLDN4 PARP1 KIF5B BSG HSPD1 CTNNB1 ITGA2 PPL
FLNA RPP25L EIF3A UGT8 UGGT2 GXYLT1 XPO1 STMN1 EPCAM GART RPN1 PPP1R14B PMPCA POP5 EXT2 HAPLN1 MKRN1 AHDC1 FAT1 KPNB1 ALKBH7 MAD2L1 PYGM MSH5 FYCO1
ENDOG ERO1A HSP90AB1 PPIF CASZ1 NAE1 RAB40C TMX1 ERP29 BCL2L12 NDEL1 XRCC5 CBX3 ECI1 PISD MTHFD1 P4HTM PFAS TPCN1 SIK2 GRPEL1 HYOU1 NAIP MINPP1 RUVBL2
GDPD3 EIF2A IGFBP7 TAPBPL YARS1 TXNDC12 ITGB8 KRT10 MYO6 SARS1 EIF4H PFDN5 TIMCC C9orf40 UBA1 LMTK2 DLG1 LIN7C AP1S3 CSE1L DDX5 DDOST PHF21A FHIP1B HSP90B1
EIF1AY PDIA3 STARD13 RAD18 NAA25 DCD EXOC7 TFRC APBB2 RAB39A ACTBL2 KDM6A TTC31 PTBP1 TBX3 FCER1G EIF2S3 RER1 FH SARNP EIF4G1 UBE2V2 DDX39B PPIA ALDH9A1
ATP5PO PHF12 YWHAH VPS35 SEPTIN11 KIF16B CCDC47 CANX MRPL27 PTK7 CCT4 IPO4 PROX1 PPIB MANSC1 NABP2 ABHD11 NRM EPC1 CTNNA1 PRDM2 NARS1 ASPDH ZBTB2 ATIC
SPTBN1 RPN2 ACAD9 POR CCT6B MAPKAP1 MYO1C ABHD10 CYP51A1 CBFA2T2 ABCB1 TKT BAG6 SLC38A2 SFPQ ALDH18A1 PCNA EIF5 SIL1 HDLBP ABCC4 LARP6 MTHFD1L RHPN2 NUDT8
PACSIN1 SNX3 PDGFRB TMEM223 TENM3 FAAP100 FLG2 TRAP1 NUDCD2 ERO1B ZFAND2B PDE12 HSPA4 BCOR ABCE1 PRDX3 ANKFY1 GSTP1 TRERF1 FASTKD3 RUVBL1 KRT1 PRKDC EEF2 SLC27A2
ATP5F1A EMC9 NAP1L4 PI4K2B FKBP4 ATP12A VARS1 SUMF1 RGL2 THAP2 GPI SELENOI LRRK1 TBC1D8B ARHGAP39 RANBP1 MTNAP1 UBE2V1 LAMP1 GANAB SNX14 CCT7 PDS5A TAB2 HSPA8
EVPL KTN1 SUPT6H SHMT1 CACYBP TNRC18 HSP90AA1 EVI5 PIK3C2G ATP5F1B STIP1 POLI CAND1 NUP155 R3HDM1 DNAH10 PGM1 CLMN CBLB TUBB4B USP40 C5orf15 TNRC6C NUDT21 PRDX2
SRSF11 TBC1D4 HSPA9 ATP1A1 ESYT1 DHRS11 PPP2R1A LRPPRC SHMT2 DGKE PSMD5 BARD1 COPA LYST SF3A3 MOGS GOT2 FAM193A MPDU1 CROCC TMPO

Gene list: Colon HCT-15 BTO:0002201 P003208
